Organism: Homo sapiens
Source: DisGeNET, all sources
Class: Disease or Syndrome

Score 0.1 to 0.3 (26):
- ZFHX3 (zinc finger homeobox 3)
- ESRRG (estrogen related receptor gamma)
- FHIT (fragile histidine triad diadenosine triphosphatase)
- AKAP6 (A-kinase anchoring protein 6)
- NRG3 (neuregulin 3)
- ADAMTS13 (ADAM metallopeptidase with thrombospondin type 1 motif 13)
- NXPH4 (neurexophilin 4)
- KLF12 (KLF transcription factor 12)
- CAMTA1 (calmodulin binding transcription activator 1)
- AUTS2 (activator of transcription and developmental regulator AUTS2)
- RBFOX1 (RNA binding fox-1 homolog 1)
- TRIM44 (TRIM family member 44)
- ENOX1 (ecto-NOX disulfide-thiol exchanger 1)
- PKNOX2 (PBX/knotted 1 homeobox 2)
- PRR5L (proline rich 5 like)
- SRRM4 (serine/arginine repetitive matrix 4)
- KIAA1755 (KIAA1755)
- EMX2OS (EMX2 opposite strand/antisense RNA)
- BRWD3 (bromodomain and WD repeat domain containing 3)
- LINC00971 (long independently transcribed non-coding RNA 971)
- MIR9-2HG (MIR9-2 host gene)
- HULC (hepatocellular carcinoma up-regulated long non-coding RNA)
- LINC01798 (long independently transcribed non-coding RNA 1798)
- DPH6-DT (DPH6 divergent transcript)
- LINC00364 (long independently transcribed non-coding RNA 364)
- PKN2-AS1 (PKN2 antisense RNA 1)

Disease: Autosomal dominant compelling helio ophthalmic outburst syndrome
UMLS: C1863416
